Gene list: PIK3R6
Species: Homo sapiens
Database: Harmonizome dataset Pathway Commons Protein-Protein Interactions
Description: phosphoinositide-3-kinase, regulatory subunit 6. Phosphoinositide 3-kinase gamma is a lipid kinase that produces the lipid second messenger phosphatidylinositol 3,4,5-trisphosphate. The kinase is composed of a catalytic subunit and one of several regulatory subunits, and is chiefly activated by G protein-coupled receptors. This gene encodes a regulatory subunit, and is distantly related to the phosphoinositide-3-kinase, regulatory subunit 5 gene which is located adjacent to this gene on chromosome 7. The orthologous protein in the mouse binds to both the catalytic subunit and to G(beta/gamma), and mediates activation of the kinase subunit downstream of G protein-coupled receptors. Alternative splicing results in multiple transcript variants. [provided by RefSeq, Feb 2014] (NCBI Entrez Gene Database, 146850)
Link: http://www.ncbi.nlm.nih.gov/gene/146850
Set type: interacting protein
Association: protein-protein associations from low-throughput or high-throughput protein-protein interaction data
Measurement: association by data aggregation

Genes (134):
- ABI1 (abl interactor 1)
- ABI2 (abl interactor 2)
- ACTB (actin beta)
- ACTG1 (actin gamma 1)
- ACTR2 (actin related protein 2)
- ACTR3 (actin related protein 3)
- ADAP1 (ArfGAP with dual PH domains 1)
- AKT1 (AKT serine/threonine kinase 1)
- AKT2 (AKT serine/threonine kinase 2)
- AKT3 (AKT serine/threonine kinase 3)
- APC (APC regulator of Wnt signaling pathway)
- ARAP3 (ArfGAP with RhoGAP domain, ankyrin repeat and PH domain 3)
- ARF6 (ARF GTPase 6)
- ARHGEF4 (Rho guanine nucleotide exchange factor 4)
- ARPC1A (actin related protein 2/3 complex subunit 1A)
- ARPC2 (actin related protein 2/3 complex subunit 2)
- ARPC3 (actin related protein 2/3 complex subunit 3)
- ARPC4 (actin related protein 2/3 complex subunit 4)
- ARPC5 (actin related protein 2/3 complex subunit 5)
- BAIAP2 (BAR/IMD domain containing adaptor protein 2)
- BCR (BCR activator of RhoGEF and GTPase)
- BRK1 (BRICK1 subunit of SCAR/WAVE actin nucleating complex)
- BTK (Bruton tyrosine kinase)
- CD247 (CD247 molecule)
- CD28 (CD28 molecule)
- CD3G (CD3 gamma subunit of T-cell receptor complex)
- CD80 (CD80 molecule)
- CD86 (CD86 molecule)
- CDC42 (cell division cycle 42)
- CEP43 (centrosomal protein 43)
- CNTRL (centriolin)
- CPSF6 (cleavage and polyadenylation specific factor 6)
- CUX1 (cut like homeobox 1)
- CXCL12 (C-X-C motif chemokine ligand 12)
- CXCR4 (C-X-C motif chemokine receptor 4)
- CYFIP2 (cytoplasmic FMR1 interacting protein 2)
- CYTH1 (cytohesin 1)
- CYTH2 (cytohesin 2)
- CYTH3 (cytohesin 3)
- DOK1 (docking protein 1)
- EFNA5 (ephrin A5)
- EPHA8 (EPH receptor A8)
- EPS8 (EGFR pathway substrate 8, signaling adaptor)
- FCGR1A (Fc gamma receptor Ia)
- FCGR2A (Fc gamma receptor IIa)
- FCGR3A (Fc gamma receptor IIIa)
- FGF1 (fibroblast growth factor 1)
- FGF10 (fibroblast growth factor 10)
- FGF16 (fibroblast growth factor 16)
- FGF17 (fibroblast growth factor 17)
- FGF18 (fibroblast growth factor 18)
- FGF19 (fibroblast growth factor 19)
- FGF2 (fibroblast growth factor 2)
- FGF20 (fibroblast growth factor 20)
- FGF22 (fibroblast growth factor 22)
- FGF23 (fibroblast growth factor 23)
- FGF3 (fibroblast growth factor 3)
- FGF4 (fibroblast growth factor 4)
- FGF5 (fibroblast growth factor 5)
- FGF6 (fibroblast growth factor 6)
- FGF7 (fibroblast growth factor 7)
- FGF8 (fibroblast growth factor 8)
- FGF9 (fibroblast growth factor 9)
- FGFR1 (fibroblast growth factor receptor 1)
- FGFR1OP2 (FGFR1 oncogene partner 2)
- FGFR2 (fibroblast growth factor receptor 2)
- FGFR3 (fibroblast growth factor receptor 3)
- FGFR4 (fibroblast growth factor receptor 4)
- FYN (FYN proto-oncogene, Src family tyrosine kinase)
- GAB1 (GRB2 associated binding protein 1)
- GAB2 (GRB2 associated binding protein 2)
- GNB1 (G protein subunit beta 1)
- GNG2 (G protein subunit gamma 2)
- GRAP2 (GRB2 related adaptor protein 2)
- GRB2 (growth factor receptor bound protein 2)
- GSN (gelsolin)
- HRAS (HRas proto-oncogene, GTPase)
- IGHG1 (immunoglobulin heavy constant gamma 1 (G1m marker))
- IGHG2 (immunoglobulin heavy constant gamma 2 (G2m marker))
- IGHG3 (immunoglobulin heavy constant gamma 3 (G3m marker))
- IGHG4 (immunoglobulin heavy constant gamma 4 (G4m marker))
- IGKC (immunoglobulin kappa constant)
- IGKV1-5 (immunoglobulin kappa variable 1-5)
- IGKV4-1 (immunoglobulin kappa variable 4-1)
- IGLC1 (immunoglobulin lambda constant 1)
- IGLC2 (immunoglobulin lambda constant 2)
- IGLC3 (immunoglobulin lambda constant 3 (Kern-Oz+ marker))
- IGLC6 (immunoglobulin lambda constant 6)
- ITK (IL2 inducible T cell kinase)
- JAK2 (Janus kinase 2)
- KL (klotho)
- KLB (klotho beta)
- LAT (linker for activation of T cells)
- LAT2 (linker for activation of T cells family member 2)
- LCK (LCK proto-oncogene, Src family tyrosine kinase)
- LCP2 (lymphocyte cytosolic protein 2)
- LRRFIP1 (LRR binding FLII interacting protein 1)
- MAP2K1 (mitogen-activated protein kinase kinase 1)
- MTOR (mechanistic target of rapamycin kinase)
- MYO10 (myosin X)
- MYO18A (myosin XVIIIA)
- NCK1 (NCK adaptor protein 1)
- NCKAP1 (NCK associated protein 1)
- NCKIPSD (NCK interacting protein with SH3 domain)
- PDE3B (phosphodiesterase 3B)
- PDGFB (platelet derived growth factor subunit B)
- PDGFRB (platelet derived growth factor receptor beta)
- PDPK1 (3-phosphoinositide dependent protein kinase 1)
- PIK3CA (phosphatidylinositol-4,5-bisphosphate 3-kinase catalytic subunit alpha)
- PIK3CG (phosphatidylinositol-4,5-bisphosphate 3-kinase catalytic subunit gamma)
- PLCG1 (phospholipase C gamma 1)
- PLCG2 (phospholipase C gamma 2)
- PRKCZ (protein kinase C zeta)
- RAC1 (Rac family small GTPase 1)
- RAPGEF3 (Rap guanine nucleotide exchange factor 3)
- RHOA (ras homolog family member A)
- SGK1 (serum/glucocorticoid regulated kinase 1)
- SHC1 (SHC adaptor protein 1)
- SOS1 (SOS Ras/Rac guanine nucleotide exchange factor 1)
- SYK (spleen associated tyrosine kinase)
- TEC (tec protein tyrosine kinase)
- TRIM24 (tripartite motif containing 24)
- TXK (TXK tyrosine kinase)
- VAV1 (vav guanine nucleotide exchange factor 1)
- VAV2 (vav guanine nucleotide exchange factor 2)
- VAV3 (vav guanine nucleotide exchange factor 3)
- WAS (WASP actin nucleation promoting factor)
- WASF1 (WASP family member 1)
- WASF2 (WASP family member 2)
- WASF3 (WASP family member 3)
- WASL (WASP like actin nucleation promoting factor)
- WIPF1 (WAS/WASL interacting protein family member 1)
- WIPF2 (WAS/WASL interacting protein family member 2)
- ZMYM2 (zinc finger MYM-type containing 2)
